COASY protein-associated neurodegeneration
Homo sapiens, Orphanet rare diseases and associated genes

COASY protein-associated neurodegeneration (CoPAN) is a very rare, slowly progressive form of neurodegeneration with brain iron accumulation (NBIA) characterized by classic NBIA features. The clinical manifestations include early-onset spastic-dystonic paraparesis, oromandibular dystonia, dysarthria, parkinsonism, axonal neuropathy, progressive cognitive impairment, complex motor tics, and obsessive-compulsive disorder.

Identifier: ORPHA:397725
Parent terms: is a Neurodegeneration with brain iron accumulation; is a Rare syndromic intellectual disability without multiple congenital anomalies/dysmorphic syndrome

Associated genes (1):
- COASY (Coenzyme A synthase): disease-causing germline mutation(s), PMID:24360804
